GO term: sterol O-acyltransferase activity
Species: Sus scrofa
Database: Gene Ontology annotations
Description: Catalysis of the reaction: a long-chain fatty acyl-CoA + a sterol = a sterol ester + CoA.
Identifier: GO:0004772
Parent terms: is a acyltransferase activity, transferring groups other than amino-acyl groups
Child terms with annotated genes: cholesterol O-acyltransferase activity (3)
Aspect: molecular function
Evidence codes: IEA electronic annotation

Genes annotated directly (2):
- SOAT1 (sterol O-acyltransferase 1): enables, IEA
- SOAT2 (sterol O-acyltransferase 2): enables, IEA

Further genes annotated to more specific terms (1):
ACAT1
